GSK-690693
Homo sapiens, Probes & Drugs

Targets (85):
- AKT1 (AKT serine/threonine kinase 1): inhibitor; biochemical pActivity 8.68; cellular pActivity 6.85
- AKT2 (AKT serine/threonine kinase 2): inhibitor; biochemical pActivity 7.89
- AKT3 (AKT serine/threonine kinase 3): inhibitor, modulator; biochemical pActivity 8.05
- CAMK1D (calcium/calmodulin dependent protein kinase ID): biochemical pActivity 5.6
- CAMK4 (calcium/calmodulin dependent protein kinase IV): biochemical pActivity 6.43
- CDC42BPB (CDC42 binding protein kinase beta): biochemical pActivity 5.76
- CHEK2 (checkpoint kinase 2): biochemical pActivity 5.28
- CIT (citron rho-interacting serine/threonine kinase): biochemical pActivity 6.4
- CLK2 (CDC like kinase 2): biochemical pActivity 6.14
- DAPK1 (death associated protein kinase 1): biochemical pActivity 5.52
- DAPK3 (death associated protein kinase 3): biochemical pActivity 7.09
- DCLK1 (doublecortin like kinase 1): biochemical pActivity 5.62
- DCLK3 (doublecortin like kinase 3): biochemical pActivity 6.96
- DCTPP1 (dCTP pyrophosphatase 1): biochemical pActivity 6.24
- EIF2AK2 (eukaryotic translation initiation factor 2 alpha kinase 2): biochemical pActivity 5.7
- EPHA5 (EPH receptor A5): biochemical pActivity 5.39
- FECH (ferrochelatase): biochemical pActivity 5.57
- GRK1 (G protein-coupled receptor kinase 1): biochemical pActivity 6.21
- GRK7 (G protein-coupled receptor kinase 7): biochemical pActivity 6.42
- GSK3A (glycogen synthase kinase 3 alpha): biochemical pActivity 5.92
- GSK3B (glycogen synthase kinase 3 beta): biochemical pActivity 6.68; cellular pActivity 6.86
- HIPK1 (homeodomain interacting protein kinase 1): biochemical pActivity 6.29
- HIPK2 (homeodomain interacting protein kinase 2): biochemical pActivity 6.41
- HIPK3 (homeodomain interacting protein kinase 3): biochemical pActivity 6.7
- KIT (KIT proto-oncogene, receptor tyrosine kinase): biochemical pActivity 5.75
- LATS1 (large tumor suppressor kinase 1): biochemical pActivity 7.13
- LATS2 (large tumor suppressor kinase 2): inhibitor; biochemical pActivity 6.85
- MAP3K19 (mitogen-activated protein kinase kinase kinase 19): biochemical pActivity 7.48
- MAP3K2 (mitogen-activated protein kinase kinase kinase 2): biochemical pActivity 6.47
- MAP3K3 (mitogen-activated protein kinase kinase kinase 3): biochemical pActivity 6.06
- MAPK15 (mitogen-activated protein kinase 15): biochemical pActivity 5.92
- MARK2 (microtubule affinity regulating kinase 2): biochemical pActivity 6.3
- MARK3 (microtubule affinity regulating kinase 3): biochemical pActivity 6.69
- MELK (maternal embryonic leucine zipper kinase): biochemical pActivity 6.05
- NEK7 (NIMA related kinase 7): biochemical pActivity 5.67
- NLK (nemo like kinase): biochemical pActivity 5.47
- NUAK1 (NUAK family kinase 1): biochemical pActivity 6.38
- NUAK2 (NUAK family kinase 2): biochemical pActivity 7.07
- PAK1 (p21 (RAC1) activated kinase 1): biochemical pActivity 6.26
- PAK2 (p21 (RAC1) activated kinase 2): biochemical pActivity 6.57
- PAK4 (p21 (RAC1) activated kinase 4): inhibitor; biochemical pActivity 8.0
- PAK5 (p21 (RAC1) activated kinase 5): inhibitor; biochemical pActivity 7.28
- PAK6 (p21 (RAC1) activated kinase 6): inhibitor; biochemical pActivity 8.22
- PASK (PAS domain containing serine/threonine kinase): biochemical pActivity 5.97
- PDGFRB (platelet derived growth factor receptor beta): biochemical pActivity 5.41
- PIM1 (Pim-1 proto-oncogene, serine/threonine kinase): biochemical pActivity 6.03
- PIM2 (Pim-2 proto-oncogene, serine/threonine kinase): biochemical pActivity 6.17
- PIM3 (Pim-3 proto-oncogene, serine/threonine kinase): biochemical pActivity 6.12
- PIP5K1C (phosphatidylinositol-4-phosphate 5-kinase type 1 gamma): biochemical pActivity 5.82
- PKN1 (protein kinase N1): biochemical pActivity 7.44
- PKN2 (protein kinase N2): biochemical pActivity 5.78
- PKNB: biochemical pActivity 8.49
- PRKAA2 (protein kinase AMP-activated catalytic subunit alpha 2): biochemical pActivity 7.3
- PRKACA (protein kinase cAMP-activated catalytic subunit alpha): inhibitor; biochemical pActivity 7.72
- PRKACB (protein kinase cAMP-activated catalytic subunit beta): inhibitor; biochemical pActivity 7.89
- PRKAG2 (protein kinase AMP-activated non-catalytic subunit gamma 2): biochemical pActivity 7.11
- PRKAR2A (protein kinase cAMP-dependent type II regulatory subunit alpha): biochemical pActivity 7.28
- PRKCA (protein kinase C alpha): biochemical pActivity 6.25
- PRKCB (protein kinase C beta): biochemical pActivity 7.12
- PRKCD (protein kinase C delta): biochemical pActivity 7.27
- PRKCE (protein kinase C epsilon): biochemical pActivity 7.98
- PRKCH (protein kinase C eta): biochemical pActivity 8.66
- PRKCI (protein kinase C iota): biochemical pActivity 6.15
- PRKCQ (protein kinase C theta): inhibitor; biochemical pActivity 8.7
- PRKD1 (protein kinase D1): biochemical pActivity 5.46
- PRKD3 (protein kinase D3): biochemical pActivity 6.0
- PRKG1 (protein kinase cGMP-dependent 1): inhibitor; biochemical pActivity 7.48
- PRKG2 (protein kinase cGMP-dependent 2): biochemical pActivity 8.51
- PRKX (protein kinase cAMP-dependent X-linked catalytic subunit): inhibitor; biochemical pActivity 8.3
- RET (ret proto-oncogene): biochemical pActivity 5.89
- ROCK1 (Rho associated coiled-coil containing protein kinase 1): biochemical pActivity 6.06; cellular pActivity 6.05
- ROCK2 (Rho associated coiled-coil containing protein kinase 2): biochemical pActivity 6.36
- RPS6KA1 (ribosomal protein S6 kinase A1): biochemical pActivity 5.9
- RPS6KA4 (ribosomal protein S6 kinase A4): biochemical pActivity 6.68
- RPS6KA5 (ribosomal protein S6 kinase A5): biochemical pActivity 5.95
- SGK3 (serum/glucocorticoid regulated kinase family member 3): biochemical pActivity 5.72
- SIK2 (salt inducible kinase 2): biochemical pActivity 5.16
- SMC2 (structural maintenance of chromosomes 2): biochemical pActivity 5.96
- STK26 (serine/threonine kinase 26): biochemical pActivity 5.27
- STK36 (serine/threonine kinase 36): biochemical pActivity 5.58
- TAOK1 (TAO kinase 1): biochemical pActivity 6.21
- TAOK2 (TAO kinase 2): biochemical pActivity 5.85
- TAOK3 (TAO kinase 3): biochemical pActivity 5.03
- ULK1 (unc-51 like autophagy activating kinase 1): biochemical pActivity 5.23
- ULK2 (unc-51 like autophagy activating kinase 2): biochemical pActivity 5.64
